Organism: Homo sapiens
Source: Harmonizome dataset Biocarta Pathways
Set type: pathway
Association: protein-pathway associations from curated pathways
Measurement: association by literature curation

Genes (21):
- GNB1 (G protein subunit beta 1)
- GNA12 (G protein subunit alpha 12)
- MYLK (myosin light chain kinase)
- VAV1 (vav guanine nucleotide exchange factor 1)
- GNA13 (G protein subunit alpha 13)
- GNGT1 (G protein subunit gamma transducin 1)
- ARHGEF1 (Rho guanine nucleotide exchange factor 1)
- PKN1 (protein kinase N1)
- PLCB1 (phospholipase C beta 1)
- ARHGAP5 (Rho GTPase activating protein 5)
- MYL2 (myosin light chain 2)
- PPP1R14A (protein phosphatase 1 regulatory inhibitor subunit 14A)
- TRIO (trio Rho guanine nucleotide exchange factor)
- CAMK2B (calcium/calmodulin dependent protein kinase II beta)
- PRKCA (protein kinase C alpha)
- GNAQ (G protein subunit alpha q)
- ARHGEF5 (Rho guanine nucleotide exchange factor 5)
- PPP1R12B (protein phosphatase 1 regulatory subunit 12B)
- CACNA1A (calcium voltage-gated channel subunit alpha1 A)
- ROCK1 (Rho associated coiled-coil containing protein kinase 1)
- PRKCB (protein kinase C beta)

Gene list: pkc-catalyzed phosphorylation of inhibitory phosphoprotein of myosin phosphatase
Link: http://cgap.nci.nih.gov/Pathways/BioCarta/h_myosinPathway
